Organism: Canis lupus familiaris
Source: Gene Ontology annotations
Aspect: biological process
Evidence codes: IEA electronic annotation

Genes annotated directly (1):
- TFR2 (transferrin receptor 2): involved in, IEA

Further genes annotated to more specific terms (13):
ANXA2, ASTL, BAG2, CCBE1, F12, GSK3B, LOC100687983, MYH9, NKD2, PLGRKT, RHBDD1, SUFU, TNP2

GO term: positive regulation of protein maturation
Any process that activates or increases the frequency, rate or extent of protein maturation.
Identifier: GO:1903319
Synonyms: up regulation of protein maturation; up-regulation of protein maturation; upregulation of protein maturation
Parent terms: is a positive regulation of gene expression; is a positive regulation of protein metabolic process; is a regulation of protein maturation
Regulates: positively regulates protein maturation
Child terms with annotated genes: positive regulation of protein processing (13)
